Organism: Xenopus laevis
Source: Gene Ontology annotations
Aspect: biological process
Evidence codes: IEA electronic annotation

Genes annotated directly (1):
- mthfd1.L (methylenetetrahydrofolate dehydrogenase (NADP+ dependent) 1, methenyltetrahydrofolate cyclohydrolase, formyltetrahydrofolate synthetase L homeolog): acts upstream of or within, IEA

GO term: 10-formyltetrahydrofolate biosynthetic process
The chemical reactions and pathways resulting in the formation of 10-formyltetrahydrofolate, the formylated derivative of tetrahydrofolate.
Identifier: GO:0009257
Synonyms: 10-formyl-THF biosynthesis; 10-formyl-THF biosynthetic process; 10-formyltetrahydrofolate anabolism; 10-formyltetrahydrofolate biosynthesis; 10-formyltetrahydrofolate formation; 10-formyltetrahydrofolate synthesis
Parent terms: is a 10-formyltetrahydrofolate metabolic process; is a dicarboxylic acid biosynthetic process; is a tetrahydrofolate biosynthetic process
